# Celecoxib Metabolism Pathway

Organism: Rattus norvegicus
Source: SMPDB, Enrichment Map gene sets
Note: members projected from human orthologs

Genes (5):
Ptgs1, Cyp2c11, Cyp2d4, Ugt1a9, Ptgs2

Identifier: SMP0000644
